negative regulation of aldosterone biosynthetic process (GO:0032348)
Homo sapiens, miEAA, GO Annotations indirect mature

microRNAs (165):
hsa-miR-105-5p hsa-miR-106a-5p hsa-miR-106b-3p hsa-miR-106b-5p hsa-miR-124-3p hsa-miR-125a-5p hsa-miR-125b-5p hsa-miR-1266-3p hsa-miR-1270 hsa-miR-1277-5p hsa-miR-138-2-3p hsa-miR-142-5p hsa-miR-17-5p hsa-miR-183-5p hsa-miR-190a-3p hsa-miR-20a-5p hsa-miR-20b-5p hsa-miR-21-5p hsa-miR-214-3p hsa-miR-2276-5p hsa-miR-2355-5p hsa-miR-2682-3p hsa-miR-26b-5p hsa-miR-29a-3p hsa-miR-29b-3p
hsa-miR-29c-3p hsa-miR-302a-3p hsa-miR-302a-5p hsa-miR-302b-3p hsa-miR-302c-3p hsa-miR-302d-3p hsa-miR-302e hsa-miR-3120-3p hsa-miR-3153 hsa-miR-329-3p hsa-miR-335-5p hsa-miR-342-5p hsa-miR-345-3p hsa-miR-3609 hsa-miR-3617-5p hsa-miR-3619-5p hsa-miR-362-3p hsa-miR-3667-3p hsa-miR-3679-3p hsa-miR-372-3p hsa-miR-373-3p hsa-miR-378a-3p hsa-miR-378b hsa-miR-378c hsa-miR-378d
hsa-miR-378e hsa-miR-378f hsa-miR-378h hsa-miR-378i hsa-miR-3924 hsa-miR-3943 hsa-miR-410-3p hsa-miR-421 hsa-miR-422a hsa-miR-4251 hsa-miR-4263 hsa-miR-4287 hsa-miR-4319 hsa-miR-4323 hsa-miR-4324 hsa-miR-4422 hsa-miR-4434 hsa-miR-4463 hsa-miR-450a-1-3p hsa-miR-4516 hsa-miR-452-5p hsa-miR-4531 hsa-miR-4638-3p hsa-miR-4651 hsa-miR-4660
hsa-miR-4664-5p hsa-miR-4668-5p hsa-miR-4676-3p hsa-miR-4683 hsa-miR-4684-5p hsa-miR-4685-3p hsa-miR-4690-5p hsa-miR-4693-5p hsa-miR-4719 hsa-miR-4732-3p hsa-miR-4742-5p hsa-miR-4749-3p hsa-miR-4752 hsa-miR-4775 hsa-miR-4796-3p hsa-miR-4799-5p hsa-miR-4802-3p hsa-miR-494-3p hsa-miR-5003-5p hsa-miR-5011-5p hsa-miR-505-3p hsa-miR-5088-3p hsa-miR-515-5p hsa-miR-519d-3p hsa-miR-519e-5p
hsa-miR-520a-3p hsa-miR-520b-3p hsa-miR-520c-3p hsa-miR-520d-3p hsa-miR-520e-3p hsa-miR-520f-5p hsa-miR-526b-3p hsa-miR-539-5p hsa-miR-548aa hsa-miR-548ah-5p hsa-miR-548ap-3p hsa-miR-548c-3p hsa-miR-548l hsa-miR-548n hsa-miR-548t-3p hsa-miR-5590-3p hsa-miR-562 hsa-miR-5703 hsa-miR-576-5p hsa-miR-582-3p hsa-miR-590-3p hsa-miR-608 hsa-miR-6083 hsa-miR-620 hsa-miR-641
hsa-miR-642a-5p hsa-miR-646 hsa-miR-6505-5p hsa-miR-6515-3p hsa-miR-670-5p hsa-miR-6733-5p hsa-miR-6734-3p hsa-miR-6737-5p hsa-miR-6739-5p hsa-miR-6740-5p hsa-miR-6747-5p hsa-miR-6756-5p hsa-miR-676-5p hsa-miR-6766-5p hsa-miR-6769a-3p hsa-miR-6781-3p hsa-miR-6793-3p hsa-miR-6812-5p hsa-miR-6819-3p hsa-miR-6819-5p hsa-miR-6833-5p hsa-miR-6835-3p hsa-miR-6877-3p hsa-miR-6887-3p hsa-miR-6892-3p
hsa-miR-7152-5p hsa-miR-7155-5p hsa-miR-7159-5p hsa-miR-761 hsa-miR-7844-5p hsa-miR-7847-3p hsa-miR-7853-5p hsa-miR-8485 hsa-miR-877-3p hsa-miR-892c-3p hsa-miR-9-3p hsa-miR-9-5p hsa-miR-92b-3p hsa-miR-93-5p hsa-miR-942-5p
